Semilunar valve cell, Heart
Homo sapiens, CellMarker 2.0

Papers: Human semilunar cardiac valve remodeling by activated cells from fetus to adult: implications for postnatal adaptation, pathology, and tissue engineering. Circulation 2006 (PMID 16534030)
Tissue: Heart
Condition: normal

Marker genes (1):
- MMP13 (matrix metallopeptidase 13): reported as MMP-13; experiment (PMID 16534030)
